Set: LGALS3
Species: Homo sapiens
Database: Enrichr library BioPlex 2017
Set type: proteins that physically interact with the named protein or belong to its complex
Resource: http://bioplex.hms.harvard.edu/

Genes (83):
- ABCB1 (ATP binding cassette subfamily B member 1)
- ABCC4 (ATP binding cassette subfamily C member 4 (PEL blood group))
- ACP2 (acid phosphatase 2, lysosomal)
- ADCY3 (adenylate cyclase 3)
- ADCY6 (adenylate cyclase 6)
- ADCY9 (adenylate cyclase 9)
- ALCAM (activated leukocyte cell adhesion molecule)
- ATG9A (autophagy related 9A)
- ATP13A3 (ATPase 13A3)
- ATP2B4 (ATPase plasma membrane Ca2+ transporting 4)
- CACNG5 (calcium voltage-gated channel auxiliary subunit gamma 5)
- CAPN1 (calpain 1)
- CD109 (CD109 molecule)
- CD58 (CD58 molecule)
- CD63 (CD63 molecule)
- CLCN3 (Cl-/H+ antiporter 3)
- COASY (Coenzyme A synthase)
- COLEC12 (collectin subfamily member 12)
- CSPG4 (chondroitin sulfate proteoglycan 4)
- ECE1 (endothelin converting enzyme 1)
- EMB (embigin)
- ENPP4 (ectonucleotide pyrophosphatase/phosphodiesterase 4)
- FBXL4 (F-box and leucine rich repeat protein 4)
- FCF1 (FCF1 rRNA-processing protein)
- FLT4 (fms related receptor tyrosine kinase 4)
- FN1 (fibronectin 1)
- GPR35 (G protein-coupled receptor 35)
- GPR52 (G protein-coupled receptor 52)
- GPR55 (G protein-coupled receptor 55)
- HEG1 (heart development protein with EGF like domains 1)
- HTR2C (5-hydroxytryptamine receptor 2C)
- IL31RA (interleukin 31 receptor A)
- IPPK (inositol-pentakisphosphate 2-kinase)
- ITGA1 (integrin subunit alpha 1)
- ITGA2 (integrin subunit alpha 2)
- KIAA0319L (KIAA0319 like)
- KIAA1549 (KIAA1549)
- LAMA1 (laminin subunit alpha 1)
- LAMA4 (laminin subunit alpha 4)
- LAMB1 (laminin subunit beta 1)
- LGALS9 (galectin 9)
- LGALS9C (galectin 9C)
- LNPEP (leucyl and cystinyl aminopeptidase)
- LPAR1 (lysophosphatidic acid receptor 1)
- LPAR2 (lysophosphatidic acid receptor 2)
- MFAP3 (microfibril associated protein 3)
- MPZL1 (myelin protein zero like 1)
- MRC2 (mannose receptor C-type 2)
- NID2 (nidogen 2)
- OSTM1 (osteoclastogenesis associated transmembrane protein 1)
- PODXL (podocalyxin like)
- PTGFRN (prostaglandin F2 receptor inhibitor)
- PTPN11 (protein tyrosine phosphatase non-receptor type 11)
- PTPRJ (protein tyrosine phosphatase receptor type J)
- PTPRK (protein tyrosine phosphatase receptor type K)
- PTPRZ1 (protein tyrosine phosphatase receptor type Z1)
- PYHIN1 (pyrin and HIN domain family member 1)
- RNF167 (ring finger protein 167)
- RRAGB (Ras related GTP binding B)
- RRAGC (Ras related GTP binding C)
- RTN4RL2 (reticulon 4 receptor like 2)
- SCARA3 (scavenger receptor class A member 3)
- SDK1 (sidekick cell adhesion molecule 1)
- SDK2 (sidekick cell adhesion molecule 2)
- SERINC1 (serine incorporator 1)
- SLC12A2 (solute carrier family 12 member 2)
- SLC12A4 (solute carrier family 12 member 4)
- SLC12A6 (solute carrier family 12 member 6)
- SLC12A7 (solute carrier family 12 member 7)
- SLC15A4 (solute carrier family 15 member 4)
- SLC26A2 (solute carrier family 26 member 2)
- SLC30A1 (solute carrier family 30 member 1)
- SLC38A9 (solute carrier family 38 member 9)
- SLC4A2 (solute carrier family 4 member 2)
- SLC4A7 (solute carrier family 4 member 7)
- SLC60A1 (solute carrier family 60 member 1)
- SLC7A2 (solute carrier family 7 member 2)
- SLC9A6 (solute carrier family 9 member A6)
- SYPL1 (synaptophysin like 1)
- TEX35 (testis expressed 35)
- TMEM182 (transmembrane protein 182)
- TMEM63A (transmembrane protein 63A)
- TSPAN2 (tetraspanin 2)
